Phenotype: abnormal intestinal smooth muscle morphology
Species: Mus musculus
Database: Mouse Genome Informatics, Mammalian Phenotype annotations of single-gene genotypes
Description: any structural anomaly of the nonstriated, involuntary muscle tissue lining the intestine
Identifier: MP:0008802
Parent terms: is a abnormal intestine morphology; is a abnormal smooth muscle morphology

Genes whose perturbation gives this phenotype (6):
- Clmp (CXADR-like membrane protein): Clmp<tm1.1Fgr>/Clmp<tm1.1Fgr> PMID:29361518
- Htr2a (5-hydroxytryptamine (serotonin) receptor 2A): Htr2a<tm1Rhn>/Htr2a<tm1Rhn> PMID:11960784
- Igf2bp1 (insulin-like growth factor 2 mRNA binding protein 1): Igf2bp1<Gt(OST33739)Lex>/Igf2bp1<Gt(OST33739)Lex> PMID:15121863
- Igsf3 (immunoglobulin superfamily, member 3): Igsf3<em1Laap>/Igsf3<em1Laap> PMID:37821496
- Inpp5d (inositol polyphosphate-5-phosphatase D): Inpp5d<tm1Rkh>/Inpp5d<tm1Rkh> PMID:21640975
- Nup35 (nucleoporin 35): Nup35<m1Apb>/Nup35<m1Apb> PMID:27427419
